cuboidal cell (Small cholangiocytes are cuboidal), liver
Homo sapiens, Human Reference Atlas ASCT+B tables

Located in: bile duct/ule
Organ: liver
References: https://onlinelibrary.wiley.com/doi/full/10.1111/j.1365-2559.2009.03391.x; https://doi.org/10.1111/j.1365-2559.2009.03391.x

Gene markers (2):
- KRT19 (keratin 19)
- KRT7 (keratin 7)

Protein markers (2):
KRT19, KRT7
